Organism: Homo sapiens
Source: Harmonizome dataset NURSA Protein Complexes
Set type: protein complex
Association: protein-protein complex associations by identification of protein in complex recovered using IP-MS
Measurement: protein complex by immuno-precipitation followed by mass spectrometry

Genes (113):
AADAT, ACTB, ACTC1, AIMP1, API5, ATG7, C2CD3, C4B, CCAR1, CCAR2, CCT4, CDC5L, CUL5, DCD, DDB1, DDX17, DDX41, DDX5, DSP, EEF1A1, EEF1A2, EEF1G, EIF4A2, EPRS1, EXOSC10,
EXOSC6, FHL3, GAPDH, GAR1, GARS1, GTF2I, HNRNPK, HNRNPU, HRNR, HSP90AA1, HSP90AB1, HSPA1A, HSPA1B, HSPA1L, HSPA2, HSPA5, HSPA6, HSPA8, HSPB1, IARS1, IGFBP3, ILF3, KARS1, KATNAL2, KDM1A,
KIF11, LARS1, LOC100130283, LRRC10, MAD1L1, MAK, MARS1, MATR3, MIOS, MKI67, MLST8, MTOR, MUC16, MYH3, MYH9, MYO1E, NAT10, NDRG1, NUCLEOLIN, NUMA1, PCBP1, PCBP2, PCBP3, PCMT1, PCMTD1,
PDCD10, PDZD8, POLDIP3, PRDX2, PTBP1, RAB10, RACGAP1, RAD54B, RARS1, RFC2, RICTOR, RPL11, RPL4, RPLP0, RPRD2, RPS4Y1, RUVBL1, SEC31A, SHROOM3, SPACA7, SRPK2, SRRM1, SYCP2L, TMPO, TOP2A,
TOP2B, TRIP13, TUBA1B, TUBA1C, TUBA3E, TUBB, TUBB2A, TUBB4B, TUBB6, UBQLN1, UHRF1, VCP, ZFC3H1

Set: BL897 (MTOR)
